Organism: Homo sapiens
Source: Enrichr library GWAS Catalog 2025
Set type: genes mapped to variants associated with a trait
Resource: https://www.ebi.ac.uk/gwas

Genes (16):
- ANKRD55 (ankyrin repeat domain 55)
- ASCC2 (activating signal cointegrator 1 complex subunit 2)
- CD68 (CD68 molecule)
- CITED2 (Cbp/p300 interacting transactivator with ED-rich tail 2)
- CYP26B1 (cytochrome P450 family 26 subfamily B member 1)
- ELL2 (elongation factor for RNA polymerase II 2)
- FADS2 (fatty acid desaturase 2)
- H1-1 (H1.1 linker histone, cluster member)
- HLA-DQA2 (major histocompatibility complex, class II, DQ alpha 2)
- MICA (MHC class I polypeptide-related sequence A)
- RUNX3 (RUNX family transcription factor 3)
- SH2B3 (SH2B adaptor protein 3)
- SH2D4B (SH2 domain containing 4B)
- TNFSF13 (TNF superfamily member 13)
- TNFSF4 (TNF superfamily member 4)
- TNFSF8 (TNF superfamily member 8)

Set: IGA LEVELS
